PICK1
Homo sapiens, Harmonizome dataset NURSA Protein-Protein Interactions

protein interacting with PRKCA 1. The protein encoded by this gene contains a PDZ domain, through which it interacts with protein kinase C, alpha (PRKCA). This protein may function as an adaptor that binds to and organizes the subcellular localization of a variety of membrane proteins. It has been shown to interact with multiple glutamate receptor subtypes, monoamine plasma membrane transporters, as well as non-voltage gated sodium channels, and may target PRKCA to these membrane proteins and thus regulate their distribution and function. This protein has also been found to act as an anchoring protein that specifically targets PRKCA to mitochondria in a ligand-specific manner. Three transcript variants encoding the same protein have been found for this gene. [provided by RefSeq, Jul 2008] (NCBI Entrez Gene Database, 9463)

Link: http://www.ncbi.nlm.nih.gov/gene/9463
Set type: interacting protein
Association: protein-protein associations by co-occurrence of proteins in complexes recovered using IP-MS
Measurement: protein complex by immuno-precipitation followed by mass spectrometry

Genes (6):
- CFAP61 (cilia and flagella associated protein 61)
- H2AC14 (H2A clustered histone 14)
- SERPINA10 (serpin family A member 10)
- ZBTB11 (zinc finger and BTB domain containing 11)
- NFYA (nuclear transcription factor Y subunit alpha)
- BRCC3 (BRCA1/BRCA2-containing complex subunit 3)
